# cell adhesion involved in sprouting angiogenesis (GO:0120078)

Organism: Mus musculus
Source: miEAA, GO Annotations indirect mature

microRNAs (3):
mmu-miR-181a-5p, mmu-miR-758-3p, mmu-miR-182-3p
